Gene set: NEB
Species: Homo sapiens
Database: Harmonizome dataset Pathway Commons Protein-Protein Interactions
Description: nebulin. This gene encodes nebulin, a giant protein component of the cytoskeletal matrix that coexists with the thick and thin filaments within the sarcomeres of skeletal muscle. In most vertebrates, nebulin accounts for 3 to 4% of the total myofibrillar protein. The encoded protein contains approximately 30-amino acid long modules that can be classified into 7 types and other repeated modules. Protein isoform sizes vary from 600 to 800 kD due to alternative splicing that is tissue-, species-,and developmental stage-specific. Of the 183 exons in the nebulin gene, at least 43 are alternatively spliced, although exons 143 and 144 are not found in the same transcript. Of the several thousand transcript variants predicted for nebulin, the RefSeq Project has decided to create three representative RefSeq records. Mutations in this gene are associated with recessive nemaline myopathy. [provided by RefSeq, Sep 2009] (NCBI Entrez Gene Database, 4703)
Link: http://www.ncbi.nlm.nih.gov/gene/4703
Set type: interacting protein
Association: protein-protein associations from low-throughput or high-throughput protein-protein interaction data
Measurement: association by data aggregation

Genes (140):
RASSF3, CACNA1A, TRPC4, TRPC6, MYPN, DES, DOCK9, OBSL1, RASSF2, AKTIP, SNTA1, RYR2, ITPR2, TRPV4, TRPM3, RASSF4, CATSPERD, STK3, MKNK2, MCOLN1, KLHL40, TRPV5, SOS1, KLHL41, SAV1,
ROCK1, APC, VAPA, HTR3A, CACNA1C, IQGAP1, MKNK1, ATP2B4, TRPC1, MARCKSL1, ABI1, MYOM2, RYR1, TPCN2, CLIC2, CACNA1D, CAPZA1, CATSPER2, CACNA1E, HSP90AB1, NUCLEOLIN, CATSPERG, CALM1, STYXL1, SVIL,
TCEAL1, ATP2B1, CACNA2D3, TMOD1, STK4, ENO3, ORAI1, MAP1B, CATSPER4, MAZ, PTPN11, CNBP, TRPV3, ATP2B3, MAPK1, OPTN, USP11, TRPC4AP, TRPV6, TRPC3, CACNG4, TRPC7, CACNB1, TRPC5, CACNB2,
TULP3, CATSPER3, EEF2, TRPV2, CDK3, TPCN1, TMOD4, DYSF, HIPK1, ACO1, TRIM55, CACNG2, CACNB4, CNGA1, RRP1B, TRPV1, MAP2K3, CACNA1B, FKBP1B, HSPA1B, STRADB, LIMS1, TRPM2, CNGB1, TRPM6,
STIM1, TRPM8, TRDN, SMURF2, RHOA, XIRP1, ITPR3, TTN, MAP1S, CACNA2D2, RYR3, SRI, XIRP2, UBC, SP1, CACNB3, MCOLN3, ITPR1, RPS6KA4, DST, TRPA1, RASSF1, HTR3C, TRPM1, ATP2B2,
MAPKAPK3, CATSPER1, CATSPERB, MAPKAPK2, MAPK14, HTR3D, HTR3B, CCDC8, MCOLN2, TRIM63, P2RX1, RASSF5, ACACA, ACTN4, TRPM7
